Organism: Homo sapiens
Source: miEAA, GO Annotations indirect mature

microRNAs (1):
hsa-miR-125a-5p

microRNA set: interleukin-1, type I receptor binding (GO:0005150)
